# positive regulation of mismatch repair

Organism: Gallus gallus
Source: Gene Ontology annotations
Aspect: biological process
Evidence codes: IEA electronic annotation

Any process that activates or increases the frequency, rate or extent of mismatch repair.

Genes annotated directly (1):
- HDAC10 (histone deacetylase 10): involved in, IEA

Identifier: GO:0032425
Synonyms: up regulation of mismatch repair; up-regulation of mismatch repair; upregulation of mismatch repair
Parent terms: is a regulation of mismatch repair; is a positive regulation of DNA repair
Regulates: positively regulates mismatch repair
